# KIT (KIT proto-oncogene, receptor tyrosine kinase)

Organism: Homo sapiens
Source: KEA3, PIPs library
Content: binding partners predicted by PIPs

Interacting proteins (236):
TEC, RET, PTPN6, ROBO1, TYRO3, CAV1, MOS, NMI, MAPK3, IQGAP2, STYK1, KCNJ3, JAK2, GAB1, EPHA2, GRB2, KLK3, SRA1, CSF2RB, TRPV4, VEGFD, INSR, SHC3, SNCA, SHC1,
CDK5, STAT3, BTK, MAPK7, MAP4K1, CTNND2, WASL, RASGRF2, CSF1R, RPS6KB1, DOK4, CTPS1, IL2RB, CXCR4, KDR, CTTN, ANXA6, PTPN1, BCR, ZAP70, IGFBP7, TUBA4A, PTK2, PTPRE, NCAM1,
BLNK, YWHAB, DOK1, IRS1, ATP2A2, WAS, DOCK2, KHDRBS1, HLA-DMB, SPTA1, CD36, DUSP16, MTHFD1, PTPN11, IGF1R, ITGB4, PECAM1, CD2AP, VAV1, STAT5B, DYRK3, CTLA4, NMT1, JAK1, PIK3R2,
TGFBR1, CRIP2, CNN1, NFKBIA, AXL, CDC7, SOS2, EPOR, CHUK, FYN, FLT1, CDK1, GNAI3, FGFR2, GNAI1, SHC2, ABL1, LCP2, S100A3, CTDP1, THY1, SH3BP5, PARD6A, LATS1, MYO3A,
PTK2B, PLAUR, CSK, MUSK, SLAMF1, SRC, PRKCE, MAPK1, EPHB2, ACTN4, CEBPA, GRAP, CD5, HLA-A, PTPN2, EGFR, CD79B, NEDD9, PRKCZ, GMFB, CSH2, PAK4, EPHA4, TUBA3D, CBL,
TOM1L1, FLT4, EPHB3, HCK, ARHGAP32, GRIN2B, SOS1, RPS3, FRS3, RAF1, CNTN2, WEE1, BMX, SNX2, PTPRF, RP2, MS4A1, STIP1, HLA-DQB1, RASA4, CRKL, PPP1R12A, VCPIP1, ERBB2, SNX15,
SH2B3, FES, TEK, SKAP2, PPP2CA, RARS1, HNRNPK, BRCA2, WIPF1, CNN3, CD247, S100B, ADAM33, CASP8, PDGFRA, MYL4, ETS2, PRKCQ, CTNNB1, ANKK1, PLD2, BCAR1, USP10, CASP3, NCK2,
IRS4, GRIN2A, INSL3, GNA12, IFNAR1, ASB6, ABCF1, PDGFRB, FLT3, LYN, ADAM15, EPHA8, TUBA1B, CBLB, JUP, CD79A, SH3BP2, PIK3CB, STAT5A, MAP4K5, ERBB4, COPA, GRB10, STAT1, CD4,
IL10RB, SYK, CD44, FGR, ITK, HLA-F, EPS15, CRK, MST1R, TXK, DPF2, USP47, TIMP2, GNA11, RASA1, PPP1R14A, PTPRC, GHR, CCR5, CGA, STAM2, IL2RG, EVL, SOCS1, GNA14,
SASH1, CNTN1, ARHGEF1, FASLG, DAB1, GSK3A, SH2D1A, TYK2, ACP1, MAG, LCK
